Plantago lanceolata: curated Gene Ontology annotations
Source: UniProt-GOA
Evidence codes: IDA direct assay

zinc ion binding (molecular function, GO:0008270)
- P82242 (Major pollen allergen Pla l 1): enables, IDA PMID:27965108
